# ZNF135 (zinc finger protein 135)

Organism: Homo sapiens
Source: ChEA3 tissue library, brain
Content: genes co-expressed with the factor in samples of this tissue

Co-expressed genes (300):
RNF139, NPVF, ZNF22, GGTLC4P, GGTLC1, ALPK1, CREB5, KRT28, GAPDHP66, RDH16, RP11-214K3.5, GNAT1, PELI2, RP11-107P7.6, RP11-393I2.2, PNPLA8, NFIA, PHIP, TOB1, PIN1P1, PNISR, MYO5BP1, ZNF471, AFTPH, AKR1B15,
RP1-76C18.1, STK31, PARP15, GEMIN8P4, THRAP3, AL023806.1, TMPRSS11GP, TPH2, TECRL, RP11-586E1.1, GADL1, BCL11A, ANKRD10, DPYSL2, CTSC, FOXG1, EFCAB3, RP11-460G11.2, HTN1, RP11-749H20.3, ASTN2, SLC22A25, RP11-274B21.2, REXO1L1P, SH2D6,
TMEM236, TIGD1, RP11-384K6.6, GALR1, CTCFL, WTAP, SLFN12L, POTEC, UGT2A1, TCAF2, NPAP1, ANKRD44, H3-3B, MPPED2, TCF4, RBM4, ARID2, ATP10B, DYNAP, CFAP69, RP11-124L9.2, AKR1C6P, RP5-1163L11.2, TNRC6B, LDHAL6CP,
RP11-436M15.1, STMN1, LRP8, FEZF2, EYS, ARHGAP15, ACSM2B, GLIPR1L2, RP11-153M7.3, KYNU, NFIB, TEX14BP, SYNE2, GIPR, SEPTIN14P4, RP11-307A17.2, DEFB123, RP11-690C23.4, RP11-503I22.2, SRSF10, H2BC2P, ANKLE1, RASEF, RBM6, GGTLC3,
CHD9, NXNL2, TRAV27, EML6, KRTAP5-5, KDM5A, CPN2, C4BPB, NUP160, JMJD1C, EYA3, ZC3H11D, CTD-2554C21.2, ZSCAN30, TOGARAM2, RP11-673C5.1, ZNF292, BCL11B, ZNF780A, FRK, TMEM182, SGPL1, KCNE4, ZNF286B, SLC26A10P,
LINC02898, TEX35, NECTIN4, SACK1F, SLC9A3P2, TUBA1A, DUX4L50, MIPOL1, ZNF286A, SRSF6, EFHC1, INSL6, KMT2C, LINC02210, RP11-811I15.1, OLA1P3, FMO5, DUSP11, JAKMIP2, CYSLTR2, SLCO5A1, ERVW-1, ZNF785, PDE6A, RP11-455G16.1,
NUP107, KMT2E, ADGRE2, SPEN, MCTP2, RP11-333E13.2, CEP95, SLCO4C1, CNOT9, GOLGA2P11, KAT6B, XAF1, CYSLTR1, KLHL28, TMPRSS11CP, PUS7L, RP1-27O5.3, PRRG4, RP1-96H9.5, ACSM2A, MMS22L, CCDC38, REV1, IQCF3, RP11-432M8.8,
TNFRSF9, APOL4, ORC4, CD180, RP11-12A20.7, FAM241A, AC008072.1, XRRA1, SSBP2, UGGT2, AC156455.2, AC006946.12, LIMS3, F2RL3, POGZ, ZNF2, SCART1, CYB5R5, ZNF812P, TCF23, ZNF519, INTU, KIF22, HEATR4, ZNF835,
CCDC88A, ANKRD36C, WDPCP, SFT2D2, NEUROD6, RP11-484L7.2, RPAP2, GGT2P, CCDC125, VSIG10, MRPL50, PPIP5K2, GSTM2, IL6R, TLK1, PPP6R3, LINC00265-2P, SUPT7L, SOX9, POU5F2, TMEM212, GRM6, LCLAT1, KLRD1, MORC4,
DCLRE1C, CSNK1A1, GPR151, G6PC1, ADGRD1, AGO3, TIA1, TRAV26-2, ARRDC3, KDM5B, ZNF638, LCOR, CLN5, UGT1A1, SDCBP, RP11-40H19.1, ACOT11, MAP1B, RP11-203I2.2, GPBP1, APOBR, NIBAN3, SPTLC3, RP3-415N12.1, SLC22A16,
AKAP13, CASP2, MYLK3, EIF4E, SPATA6L, HTN3, PTBP2, MIR9-1HG, CFAP221, GBP4, DELEC1, PROSER3, RGPD5, PLA2G4D, DCAF13P1, RP11-646I6.3, RP4-635E18.9, AC011295.1, RP11-386I23.1, H3P6, RP11-490K7.4, FAM110B, CBX3P4, MCOLN3, ZBP1,
CIBAR2, GGT6, TRA2A, RND3, NEK1, RP11-568K15.1, ZNF814, IYD, CABP4, ZNF284, SHISA9, PRSS3P1, FDFT1, ZBTB17, C1orf167, AP002962.1, RBSN, RP1-300I2.2, DMTF1, HSP90AB1, DUOX2, PATE4, BAZ2B, CYP1A2, SNX27
